# main axon

Organism: Homo sapiens
Source: Harmonizome dataset COMPARTMENTS Text-mining Protein Localization Evidence Scores
Set type: cellular component
Association: protein-cellular component associations from automated text-mining of biomedical literature
Measurement: association by text-mining

The main axonal trunk, as opposed to the collaterals. (Gene Ontology, GO_0044304)

Genes (252):
ANK3, CNTNAP1, NFASC, SPTBN4, KCNA2, MARCHF7, SCN8A, KCNA1, PVALB, CNTN2, KCNQ2, MAG, NRCAM, GLDN, KCNQ3, ANK1, SLC6A1, ANK2, ACHE, KCNAB2, KCNA6, SCN2A, FGF14, EPB41L2, CALB1,
SLC17A5, UGT8, DNAH8, GAD2, NAV1, MBP, KCNC1, TNR, SCN10A, CCK, GAL3ST1, ADGRG2, TH, TAC1, CALB2, AACS, CNTNAP2, CHAT, RNASE10, GPHN, SYP, ROS1, CST8, SCN3A, L1CAM,
CELF4, CLU, MPZ, ETV4, HPGDS, CALCA, NPY, ST8SIA2, EPB41, AGAP2, BCAN, GJB1, KCNQ5, OMG, PRX, RTN4R, FGF12, CST11, SCN1A, SCHIP1, KCNB2, GPM6A, NPS, KCNC2, ETV5,
GJC2, KCNA5, CLDN19, AQP9, NLGN2, CPNE6, SCN1B, DLG4, MAP1B, TAP1, SST, TRPV1, SLC36A2, HCN1, PMP22, TPRKB, P2RX1, DBH, KCNA4, SCN2B, SORBS3, NTN1, PHTF1, NCAM1, ARHGEF9,
KCNAB1, TNC, ESR2, OPALIN, NGF, CST4, CLDN10, CADM3, MESP2, CNP, DCP1B, SPTAN1, NRG1, BCHE, DEFB126, NTN3, TBC1D24, ADAM7, CA2, TMEM245, DOLK, WDFY1, ZNF91, ATP6V1E1, SYNPO,
LCN8, MRRF, MFGE8, AR, CLTC, PTPRZ1, CALM3, CALM1, CALM2, CADM2, CDK20, SLC32A1, ZIC4, ICAM5, ERBB3, CACNA1A, CLDN11, INCA1, CPSF4, RTN4, ERMN, NFKBIZ, POU3F1, MIR19A, MTMR2,
ALS2, PLA2G1B, KIF5C, HTR1A, NR6A1, LGI1, ESR1, JAM3, CNTN4, GALC, FGF1, FOXD3, SLC17A6, RTCB, RELN, CADM4, ACP3, GAP43, GABBR1, DRP2, TRPA1, ATP11A, DACT2, GAD1, NT5E,
MAPT, FGF11, ALPG, PLAAT5, B4GALNT1, ALPP, ALPL, CKAP4, SERBP1, HEXB, AKR1B1, PATE1, HDC, MIR27B, GDA, SLCO4C1, SYN1, PROM2, SHBG, PCSK1N, DHRS2, ARAF, NTNG2, SBF2, VCAN,
CERKL, CDK5RAP3, NVL, STC2, SLC12A1, FGF17, FGF2, CDH1, AASS, RICTOR, NGFR, ABCC11, NKX6-2, FGF13, DOCK7, GJC3, CRIP1, DUSP6, NCAN, CRH, GRIK2, SPTBN1, CTSD, BIN1, MAP2,
EZR, SLC18A2, MFRP, MESP1, HEXA, NF2, ETV1, NALF2, DNM2, NCALD, AQP4, MOG, NAV2, TPH1, SOD1, CCNF, LINGO1, UBE2E1, CA1, PANX3, AVP, CD1C, SCN4A, SYT2, HCN3,
FOXA3, LGR4
